# PGA1

Organism: Homo sapiens
Source: Harmonizome dataset DepMap CRISPR Gene Dependency
Set type: cell line
Association: gene-cell line associations by sensitivity of cell line to gene knockdown
Measurement: relative cell proliferation

Chronic Lymphocytic Leukemia/Small Lymphocytic Lymphoma cell line (Cancer Dependency Map)

Genes (555):
RGS5, ZNF343, SBK2, LIME1, PLAGL1, MICAL3, NUDT16, KHNYN, MRGPRX2, MSLN, RTL6, FCAMR, CDCA4, EPO, SLC9A8, ANKS1A, CLIC4, RBPJ, TRIM16, RSBN1L, ZNF875, SERTAD1, LINS1, KRTAP21-2, TGM7,
ZNF251, TATDN2, RNF207, PNPLA7, OR52N2, ASB13, SOX14, CHRNA3, MTMR14, ETS1, ITSN2, C9orf40, GDI2, CCL8, FCHO1, TPO, LEAP2, LDHAL6A, CRYBB2, TTLL11, CAPZA1, CAMP, SPI1, SIRAL2, ZFHX3,
NR6A1, GARIN4, CDKN2AIP, SREK1IP1, LRRC3, PLTP, GLB1L, AMT, LRRC41, OR5AS1, ANKH, MIDN, OR5P3, RBM15B, APOA5, OAZ3, MCTS1, CCDC77, CPPED1, IL22, RBMS3, PLXNA3, ESAM, PPP1R21, ZNF613,
TMEM98, GPR153, ANGPTL4, PSG6, NME4, SESN2, GXYLT1, TNNC2, FRAT2, ZNF507, PITPNC1, FBXO7, METTL24, OXGR1, LBX2, SCT, SPNS3, EBF1, HCRT, FKBP4, DDX39A, SIX5, SLC37A1, NRXN1, TNFRSF1A,
SH3GL1, PI4K2A, KHDC4, STAC2, ALAS1, KCNQ5, TIAL1, PRAMEF11, TMEM54, SLAIN1, H2BC7, CREB1, CACNA2D2, OTOG, NCKAP1L, PRSS33, SLC26A11, AASDH, PSD4, CYTIP, PPM1E, CCND2, PLP1, PTPRCAP, DCHS1,
METTL23, MAGEA12, MSX1, FBXW2, PRKAG3, BTK, LRRC47, ME3, DUSP7, OAZ2, HIRIP3, ZNF326, YTHDF1, AVPI1, ORAI2, KIAA1191, BTG1, TAL2, DUOX2, RUSF1, DYSF, FUT5, IRF4, EDEM1, HSD17B7,
FAM193B, FAM3C, PTPRU, PCDHGB6, CYP27A1, FCER1G, PLEKHG1, MPHOSPH6, SULT1A2, IKBKG, SAXO5, JCHAIN, CEACAM5, FAIM2, NOMO2, ICAM5, OR51S1, RSAD2, STXBP2, PRDM2, SLC30A4, SULT1A1, CLTA, CLEC4C, CCNT1,
ZIC1, RPUSD1, SKIDA1, HECA, EXTL1, CYP20A1, SNRK, RFPL1, OR52D1, VIPR2, PDGFB, PKP1, CCDC32, PRRX2, SNX30, DNAAF19, THAP8, UNC119B, SCEL, NACC1, OXSR1, SPIRE2, C12orf57, CBX5, OR8H1,
LRP12, SMAP1, KRT24, DEPDC5, CDH13, CNTNAP3B, CXCR3, SHARPIN, KLHL29, GYPE, ARL14EP, CLPSL1, SLC25A1, ARID5A, NCKIPSD, LCE4A, EPHA8, STRC, ITGB7, KRTAP5-10, PAX5, WDR86, PARVG, RAB5C, MYG1,
TSC1, CSRP1, MT1A, VKORC1, GLS, PCDHGC5, ACOT2, AUP1, HOXD13, DEFA5, USP2, SLC6A8, GABRA1, KCNJ4, KRT36, SCN5A, ALKBH1, DGLUCY, FBXL2, CIMIP5, NKTR, TDRD7, CYP11A1, AP2A2, SERTAD3,
TAB1, OR5K3, KIAA1549, C6orf120, ZNF92, GPR135, GALP, IREB2, CCR8, PYGL, GIPC1, DCPS, LCTL, B3GNT4, DOK4, KCNRG, MLH1, LANCL3, HSF5, CCN5, OIT3, OR4N5, CALCRL, BRD1, CEP152,
CHL1, ACTR5, HDAC10, TTLL4, CENPB, NCOR2, AK2, HEATR4, NRXN3, GARIN3, DOCK2, OR10Q1, CSGALNACT2, ECI1, PCDHB7, FOXD4L5, KRTAP19-5, ISG15, SLC4A4, GRIN2B, PROSER1, FLAD1, CERT1, WDR6, USP30,
PCDH19, OGFOD1, PRKAG1, SMOC1, BEND3, BCL2, PPP1R12B, LCMT2, NDRG3, B3GNT3, ADAT1, LYPLA2, UGT2A3, STX17, IRF2BP2, EVX2, DENND11, NPRL2, PAFAH1B2, CDNF, LAMA4, FAHD2B, DAXX, PRR19, SETD6,
MIIP, LDLRAD4, RBM41, SAMD7, PPP1R3D, MOXD1, VWA2, CNOT12, CNTLN, FXYD5, MFSD2B, LHFPL6, SHPK, SPEM1, TMEM63C, SHB, FAM162B, OSTM1, IER5, EFHB, GCLC, HNF1B, ZNF662, CHST4, CPLX1,
CANX, LAMB1, EXOC4, SPRR3, DGUOK, B4GALT1, TRIM44, TSC2, ADAMTS4, SLC46A2, SMYD1, MUC20, ING1, MSC, CYREN, SLC20A1, SCARF2, DEF6, PIF1, ERCC8, DMXL2, PRDM8, PRKN, PODXL2, IFNA4,
TMEM233, G6PD, COX4I2, ARL15, ENTPD8, UBE3A, PF4, EHD4, BABAM1, OR1L8, TRIM28, ANKRD11, IKZF4, CORO7, PLOD1, KRT35, SRA1, RIMS1, ENO2, PGLS, SGSH, SH3RF2, SLFN14, RGR, NMS,
TUSC2, CHD5, ATP1A2, HK2, TMEM218, ASRGL1, IL17C, STX2, HSF2, CORO6, PPP4R3A, RIPPLY2, BAG2, GMEB1, CLINT1, NUDT11, GZMM, SNTB2, PM20D1, PGBD1, SYK, HIVEP1, GRP, ID2, MT1G,
CAB39, BRMS1L, OR6B3, SERINC5, ZNF253, MTMR11, OR5H15, TMEM198, ZC3H10, CMTR2, RNASE7, INO80C, DENND2D, CUL4B, RNF31, SLC9A7, MRPL44, KRTAP10-1, SLC10A3, USP48, TTC7A, POMT1, PPCDC, CELSR3, LRCH2,
PRCP, SLC30A7, SHMT2, LDHD, USP17L10, MB, LAP3, NMNAT1, CNNM3, SLC35A4, ZBED4, SLC22A17, DHRS1, LRRC15, NKX6-2, CELF1, BRAP, SLA, MTHFD2, PUS7, MTCH1, FUCA1, HSBP1L1, C16orf89, TRIM3,
PAOX, KCNA5, MEP1B, PCP4L1, ANKRD18A, SPATC1L, CTRB2, MNT, PDIA3, ZMYND15, VASH1, MIMS1, CPEB3, MDM4, IFNA17, PMS2, RNFT1, PABIR2, OR2A25, OR8B3, FBXW9, MYADM, STIM1, MKX, NR2C2,
HEATR3, KLF8, IKBKB, NUMBL, KATNIP, ATP13A1, LCE1D, DAZAP1, DMXL1, KRT12, TFPT, RC3H1, C12orf56, SH3GL2, USP28, FAM86B2, ETFRF1, KEAP1, RAX, ZKSCAN2, LRRCC1, DUSP18, HTR7, TMEM184B, MCEE,
ANAPC7, IZUMO2, RNASEH2C, SLC38A5, PNPO, DYM, RNASEH2A, GLRX, PHLPP2, OR8D4, SUFU, APLN, SLC7A5, CLDN2, ADRM1, AP5S1, IFT46, RRP36, STPG3, SLC6A16, LOC391003, INPPL1, POU3F1, IYD, H2BC17,
NRBP2, TMEM132A, TRPM4, APOLD1, GORASP1

Link: https://depmap.org/portal/cell_line/ACH-001634
